Organism: Homo sapiens
Source: Harmonizome dataset GO Molecular Function Annotations 2025
Set type: molecular function
Association: gene-molecular function associations from curated gene annotations
Measurement: association by literature curation

Genes (10):
- COMT (catechol-O-methyltransferase)
- TOMT (transmembrane O-methyltransferase)
- COQ3 (coenzyme Q3, methyltransferase)
- CMTR2 (cap methyltransferase 2)
- ASMT (acetylserotonin O-methyltransferase)
- BCDIN3D (BCDIN3 domain containing RNA methyltransferase)
- MEPCE (methylphosphate capping enzyme)
- FTSJ3 (FtsJ RNA 2'-O-methyltransferase 3)
- HENMT1 (HEN methyltransferase 1)
- CMTR1 (cap methyltransferase 1)

Gene set: O-methyltransferase activity
Catalysis of the transfer of a methyl group to the oxygen atom of an acceptor molecule. (Gene Ontology, GO_0008171)
Link: http://amigo.geneontology.org/amigo/term/GO:0008171
